# classes

Organism: Homo sapiens
Source: Harmonizome dataset GeneRIF Biological Term Annotations
Set type: biological term
Association: gene-biological term associations from literature-supported statements describing functions of genes
Measurement: association by literature curation

Genes (110):
ABCC10 ABCC2 ADAMTS13 ADRA2C ADRB1 ADRB2 ANO1 AP1M2 APOE AR CADM1 CBLC CBS CCK CCR5 CD1A CD1B CD1C CD200 CD40 CLCN2 CLCN5 CTCF DSPP DUSP1
EGFR ELANE EPAS1 ESR2 ETS1 FDPS FERMT3 FGFR1 FH FOXA1 GABRA1 GPR119 GPX1 GPX3 GPX4 HCAR2 HDAC1 HDAC2 HIF1A HTATSF1 IDH1 IDO1 IGF1R ITCH KCNQ2
KCNQ3 KIT KRAS LAPTM4B LHCGR MAPK14 MBNL1 MC1R MED15 MET MEX3B MLNR MMP13 MPZ MTOR MYCN NAA40 NFYA NOTCH1 NRIP1 NTRK2 NUP107 NUP133 P3H2 PCBP1
PCBP2 PDGFRB PGRMC1 PI3 PIK3CA PLA2G12A PLA2G3 PLA2G7 PTGS2 PTPN12 RBPJ RET RHO SDC4 SERPINA1 SFTPD SLC6A4 SMAD4 SP1 SPANXB1 SREBF1 SYN1 TNF TOP2B TP53
TRPC3 TRPC6 TUBB2B VPS33A VPS33B WAS WASF1 YWHAB YWHAQ ZEB1
